HAC1 (transcription factor HAC1)
Saccharomyces cerevisiae, TFLink, small- and large-scale evidence

Targets (1051):
ARV1 AIM17 PEX28 TFC4 MET6 PIG2 ZAP1 GPN2 MET22 YCT1 MPC1 RPS4B MRS2 VPS29 ADP1 CTT1 HOP1 SEC12 RMD8 MRPL44 KEG1 RPL9A SEC72 FYV12 CRP1
SNO3 PIC2 NRD1 PRP39 ARG4 CWC21 FLO11 AI1 HNT1 EUG1 PCL10 REC114 ICS2 DIE2 GAL7 REC8 MUM3 VBA1 HTA1 PAU8 MUP3 GRC3 HUL5 HTB2 STP4
CRF1 ECI1 MET3 CDC23 ERG9 DER1 UBC5 IME1 SMA1 AI3 URH1 URA3 GIC1 STV1 TIP1 GGC1 NEJ1 STR3 BNA5 HXT7 TY1B-PL YET2 LEU1 SEC9 CLP1
HHO1 PRM10 MGR1 FIG1 KTR1 PKP2 IKS1 SCW11 SER3 PHO84 PRX1 FMP16 RAD2 MCH1 PRM4 GPI13 SPO20 RPL27A THI2 ACB1 ICY1 YGP1 FPR1 PAN5 ERG7
DCD1 MPH1 ALK1 ERO1 SUT2 SLT2 PDR15 CYC1 FMP45 SPO21 MIA40 APE3 HXT6 PHO8 GPA1 ATP20 TY2A-C DOA1 CWP2 SEC59 MSR1 PYC1 CWC25 SUT1 ETP1
CMC4 GDH3 PMT5 TUF1 LYS12 REV1 TPI1 SEC62 SUL1 SNC2 PDR18 USA1 TY1B-JR1 XBP1 POF1 ECL1 NMD3 TPO1 YAT1 HOM2 TRE2 IPK1 IDH1 GTT3 MSP1
ARG2 TMA10 ARG3 HUT1 CBP2 HTA2 RIM101 MSB2 OSH6 DIA3 FCY22 EGT2 RGI2 CBR1 YSR3 MEP1 ATP19 HIS5 FZF1 NAP1 YRA2 AAC3 ERV29 APM2 AI2
TDH3 MSA2 GAS3 RPN9 SWA2 ADE12 BRE5 FCY2 SUL2 COS7 PAU2 PGM2 ERP2 ZPS1 STE5 PSA1 BI4 TPO4 SFA1 RSM25 LGE1 PRE10 RTA1 BI3 RME1
RPS9A KDX1 SMB1 DPM1 POT1 CTR86 THI21 NRG2 DLD1 RPL7A GPT2 EFM1 ACO2 STE11 DYS1 LPP1 RCK1 RAX2 HOG1 VAM3 RAD9 LEU3 INO1 STF1 SVF1
TOS8 YIG1 BFR1 PUG1 SRY1 PTR2 ADD37 MGA2 TY1B-GR2 ANB1 RTP1 GRH1 MRH1 TDA4 YIM1 HOM3 PNC1 MATALPHA1 CHS7 UTR5 YAP1801 ARO3 CPA1 FAS1 CTA1
DOG1 AUS1 ELO3 ISF1 CCW12 MTC6 PDR10 STB2 REV7 RCN1 MNT3 MFA1 UGX2 PHO5 GLK1 MRL1 TOM71 YRM1 FOX2 GAT1 YDC1 UBX3 MRX11 ECM5 SSF1
AAC1 PAU13 RPS14B SEF1 HXT11 YSY6 SEC65 STF2 LCL2 SMK1 DAL5 PRP45 ICT1 PMT3 GPI16 IAH1 DAL80 EMP24 SPO11 UBC7 ILV6 WSS1 SPO77 RRM3 DED81
SPG1 TRR2 SFB2 MET5 FEX2 BIO5 SSZ1 MET17 GEP4 TIR1 HMX1 CSR2 YIP3 YRF1-3 LYS1 ICL2 LIA1 MRPS18 ARO1 STE3 RDH54 TY1B-A COS10 PDC5 THI12
TY2B-DR3 MGA1 IRC8 DSF1 PHM6 FAA1 VPS69 FLO1 URA6 CRC1 RTC2 AUA1 PEX18 ISC10 HIT1 PCL5 FRT2 HIS1 SUR7 CSI2 PIR3 PAU3 KAR2 AGX1 SDC25
KNH1 ARI1 RRT12 NBL1 RPT3 BGL2 SPG5 CIS3 ALG14 GCD10 ELO1 YPC1 NBP1 ENO2 OSH3 RPS27B MFA2 CUP1-1 HAP4 GAL2 SET4 SIP4 TSA1 SEC28 NAT4
GUT1 ATG7 GRX8 MYO1 TRK2 YPT35 TY1B-GR3 LYS4 RMR1 MAK32 CPA2 SRX1 COS3 BDF2 STE12 TRP5 SAS5 AMA1 DUR3 NEO1 PRO2 CWP1 GCN4 LHS1 SPS19
RRT5 HEM12 DDR2 SYM1 HLR1 TSA2 GAS4 ECM8 BIG1 SEN34 STP2 NAM8 MAM33 RPL42B SCM4 RPL42A TY1A-JR1 PAU10 CYB5 ADH4 LYS21 DIA1 STE14 ASE1 GDE1
TCD1 SHU1 HAC1 SOM1 LAG1 HXT15 SPG3 EST2 NMD2 GLG1 TMN2 EPT1 PMT2 IGD1 PDR8 THI13 FIG2 YHK8 CDC20 ARP1 FAR3 STR2 AIR2 YHB1 SDS24
LEU5 JLP1 RPN12 HXT17 SBE22 PRB1 AAD16 ATG23 MYO3 PRR2 OCA5 SRD1 THI20 SKN7 MDG1 TOS6 UBC6 HRD1 PDC1 DFM1 PHM8 SKM1 TIP20 APJ1 RET3
PAU23 SPS4 SRL1 GUP2 FET3 ECM23 SFB3 GIC2 SDT1 HRD3 RPL41A ARG1 SPT16 FRE2 HUA2 SER33 GAL3 RPL7B THI5 AGA1 ATP14 VMA16 COX2 PHO90 SAP4
GAL83 TPO2 ALD2 BIO2 MOH1 ERG13 PUN1 ZTA1 ERG3 RPS22B GMC1 TY2B-DR1 PYK2 MPC2 HUG1 DAN4 PXA2 FRM2 RTS3 NCE103 COS2 RNR1 CDC5 FLO10 GFD2
RFA2 RGI1 LAM4 HTD2 CLN1 CTF8 CYC7 DON1 OST2 HXT1 HRI1 BNA2 MPA43 IME2 SPO13 UBC11 ERJ5 TY1A-A TPM1 TRM5 DOA4 SPT15 PRM1 CDC19 DIC1
DCS2 OPT2 MND1 ECM14 TY2A-F TDH1 SST2 UFD1 PDR16 FUN19 YPT53 NPR3 SAG1 ARF2 SEC53 KTR2 WSC2 COX1 SFK1 PTR3 COX3 HXT4 LYS2 YRF1-8 UBC8
RKM5 MRX9 NRM1 DOG2 FET4 HEM13 BAG7 UGA1 GAD1 AXL1 VHR2 LAM1 RAS2 TEF4 ORT1 MNL1 IGO2 STE4 CMK1 HXK1 OYE2 DSE4 EXG1 RTC3 GAC1
SPR28 DDR48 ENA5 GAL1 PTH1 MOT2 GDH1 VID24 VHS3 ADH1 TAD2 TOS3 ERP1 SIL1 RAP1 YHI9 ADD66 VPS1 HTB1 FYV1 AGP3 ECM27 HOS1 ALF1 SET5
LDB17 MSC1 FRE1 PHO89 PMT1 FSH1 DUR1 RIB1 SUB1 ECM11 PMA2 FPR2 LYS9 FDH1 YRF1-7 RPL22B DFR1 BSC5 PHO11 SLZ1 YHP1 CCC1 HSE1 PAU6 OPI3
QDR2 MRN1 ADH2 THI4 HSP12 ULA1 IBD2 ADR1 HOS3 YSC83 NRK1 SPS100 ECM33 SCS7 ENO1 EMP46 MSH1 NDJ1 RPS8B ADE16 ATG41 GSP2 BRN1 PRM3 MMF1
VMA10 LAT1 BRL1 TY1B-PR2 GPG1 SDH6 SAM50 ABP140 MED11 ZRT1 STE2 SCH9 PGK1 ALG6 MET13 NUS1 PMP2 URA10 AIM26 ACH1 IMA4 NCR1 MEP2 AGP1 JEN1
PHM7 SWP1 BDH1 PET122 UGA4 MPD1 YET3 STO1 PLB1 ZIP2 TY1A-PR2 VMA22 PNS1 APE4 ACO1 WSC4 TY1B-LR2 NDE2 SAM1 RAD55 GGA1 COS8 HXT5 SAR1 YSC84
NFT1 ODC2 SKG6 MET28 TDA3 CLB2 GPP1 ATO3 CYB2 SEC63 HXT14 SEC16 DBP2 SMF2 MUD2 RMD6 POL4 SBH1 GAS5 MNT4 ARG8 RPR2 UTP18 LSM8 RPC10
TMA17 CRG1 HED1 GFA1 DAP2 NIS1 CHA1 CCW22 COS5 GCY1 PMI40 SPF1 GPH1 FBA1 UIP5 SEC66 RRI2 RED1 NSG1 FUS3 SPO12 AHP1 ASP1 HXT9 FRT1
IZH4 ARG7 PTK1 GAP1 SOD2 PAD1 SUR1 MEI4 YLF2 PGU1 ORM2 HAL1 SCS3 SDH2 KAR5 UTP9 TDA1 SPS22 AMS1 DAL2 RTT107 PCL1 SWD1 TY1B-DR1 IMA5
GPD1 FCY21 PHO12 HES1 PRM5 NEM1 KIC1 SHH3 DIF1 HOR7 BIO3 AXL2 GWT1 IPP1 YAT2 PRP8 YPS1 GRE3 RPL41B SDL1 GCV2 YAP3 MET10 BAT1 HBT1
DCI1 BAT2 GLO4 AAH1 GTO3 ICS3 TDA11 AI4 ERV15 MBB1 MHF2 LYS20 ATG17 AIM20 HXT13 KAR3 MTQ2 ECM34 STE6 USB1 FLO9 MSC7 ALD3 CAR2 MIX17
GTO1 APQ12 ALK2 IPI1 GCV1 PET191 PTC7 GSC2 IRC4 TPK1 LCL1 MCD1 BOP2 NVJ1 DSE1 AAT1 GAA1 PAU20 MCD4 UIP3 IDP2 VTC3 RPL14B OCH1 RPL8A
PIR5 TY2A-DR1 SIR2 SRL3 PAU11 CIN5 ASH1 COX5B CMK2 TY2A-LR1 UMP1 ADY2 ARL3 SAM4 APA1 MAL31 TY2B-LR1 CTR2 COQ11 SPO16 RIM21 PHO3 MLS1 ROG1 PBI2
NCE102 TY1A-GR3 SPS1 REC102 APE1 OAC1 PRY1 MDH1 IRE1 MEP3 ERG11 PPE1 VEL1 MET1 GAL4 INM1 IMA2 TYE7 SOH1 TY1B-NL1 ALG12 FMP23 TIM10 SPC97 BNA3
LNP1 GPP2 SNZ1 ASN1 MET16 JEM1 CRS5 SPI1 STB3 ASG7 SNO1 SCJ1 PAU1 ERV25 SNF6 LSC2 WIP1 ANS1 IRC15 RRG8 KRE5 HMS1 GPI17 TFS1 CYT1
HO ATF1 THI74 BZZ1 OSW1 ERC1 BAR1 INO2 ADH5 NRP1 RRP1 FAR1 PFS1 COQ6 GIP1 PRM2 BNA1 MEK1 AGA2 VPS41 EMI2 SGA1 FUS1 BDH2 PTP3
HXT10 FPR3 YPS3 NIT1 SVS1 SWI1 STL1 GSY1 MPC3 LEU4 YOR1 TEC1 PAU16 SPO74 JLP2 YFH7 BLM10 HEM15 TDA6 SVP26 ARD1 HXT12 GMC2 DIA4 SPL2
ADE17 GAR1 HIS4 SFG1 STE20 THR1 BCD1 ALD5 ATG27 MBR1 RCN2 BNA6 DMC1 CLN2 RSF2 MPD2 TSL1 HHF1 TPO5 IRC13 BSC4 PDI1 GPM2 YBT1 HRT1
STE18 YET1 SEC61 SSU1 FUR1 PKH2 SSA4 ICL1 SPO1 PAM1 YPT32 FMO1 ULI1 ALR2 ZRT2 PLB2 PBP2 COX20 MRPL15 MET2 MET14 RPI1 NPP2 MBA1 NCP1
TDH2
